Organism: Caenorhabditis elegans
Source: Gene Ontology annotations
Aspect: biological process
Evidence codes: IBA biological aspect of ancestor

Genes annotated directly: involved in, IBA (13):
bed-2, C03H12.1, C28A5.6, cdc-7, csnk-1, F45F2.10, gid-8, gpn-1, K09C6.2, K09C6.7, K09C6.8, kin-20, ubr-5

GO term: positive regulation of canonical Wnt signaling pathway
Any process that increases the rate, frequency, or extent of the Wnt signaling pathway through beta-catenin, the series of molecular signals initiated by binding of a Wnt protein to a frizzled family receptor on the surface of the target cell, followed by propagation of the signal via beta-catenin, and ending with a change in transcription of target genes.
Identifier: GO:0090263
Synonyms: positive regulation of canonical Wnt receptor signaling pathway; positive regulation of canonical Wnt receptor signalling pathway; positive regulation of canonical Wnt-activated signaling pathway; positive regulation of Wnt receptor signaling pathway through beta-catenin
Parent terms: is a positive regulation of Wnt signaling pathway; is a regulation of canonical Wnt signaling pathway
Regulates: positively regulates canonical Wnt signaling pathway
